Organism: Drosophila melanogaster
Source: Gene Ontology annotations
Aspect: biological process
Evidence codes: IBA biological aspect of ancestor

Genes annotated directly (2):
- CG8155 (uncharacterized protein): involved in, IBA
- ema: involved in, IBA

Further genes annotated to more specific terms (5):
Mitf, Rab21, Rab39, Sbf, tty

GO term: regulation of autophagosome maturation
Any process that modulates the frequency, rate or extent of autophagosome maturation.
Identifier: GO:1901096
Synonyms: regulation of autophagic vacuole fusion; regulation of autophagosome fusion
Parent terms: is a regulation of macroautophagy; is a regulation of organelle organization; is a regulation of protein-containing complex disassembly
Regulates: regulates autophagosome maturation
Child terms with annotated genes: negative regulation of autophagosome maturation (1); positive regulation of autophagosome maturation (4)
